Disease: Abnormal chorioretinal morphology
Species: Homo sapiens
Database: DisGeNET, all sources
UMLS: C4025844
Class: Anatomical Abnormality

Score 0.1 to 0.3 (36):
- COL2A1 (collagen type II alpha 1 chain)
- HLA-A (major histocompatibility complex, class I, A)
- MT-TE (mitochondrially encoded tRNA glutamic acid)
- MT-TK (mitochondrially encoded tRNA lysine)
- MT-TL1 (mitochondrially encoded tRNA leucine 1 (UUA/G))
- NDP (norrin cystine knot growth factor NDP)
- PEX1 (peroxisomal biogenesis factor 1)
- PEX6 (peroxisomal biogenesis factor 6)
- PEX10 (peroxisomal biogenesis factor 10)
- PEX12 (peroxisomal biogenesis factor 12)
- PEX13 (peroxisomal biogenesis factor 13)
- PEX14 (peroxisomal biogenesis factor 14)
- PEX19 (peroxisomal biogenesis factor 19)
- PEX2 (peroxisomal biogenesis factor 2)
- PEX5 (peroxisomal biogenesis factor 5)
- ALMS1 (ALMS1 centrosome and basal body associated protein)
- PEX3 (peroxisomal biogenesis factor 3)
- IKBKG (inhibitor of nuclear factor kappa B kinase regulatory subunit gamma)
- PEX11B (peroxisomal biogenesis factor 11 beta)
- PEX16 (peroxisomal biogenesis factor 16)
- RPGRIP1L (RPGRIP1 like)
- B9D1 (B9 domain containing 1)
- WDPCP (WD repeat containing planar cell polarity effector)
- TMEM216 (transmembrane protein 216)
- MKS1 (MKS transition zone complex subunit 1)
- CEP55 (centrosomal protein 55)
- PEX26 (peroxisomal biogenesis factor 26)
- RPGRIP1 (RPGR interacting protein 1)
- CC2D2A (coiled-coil and C2 domain containing 2A)
- TMEM231 (transmembrane protein 231)
- CSPP1 (centrosome and spindle pole associated protein 1)
- TCTN2 (tectonic family member 2)
- CEP290 (centrosomal protein 290)
- B9D2 (B9 domain containing 2)
- TMEM107 (transmembrane protein 107)
- TMEM67 (transmembrane protein 67)
